Organism: Drosophila melanogaster
Source: TFLink, small- and large-scale evidence

Targets (2520):
tws, Shrm, CG33325-RA, MCU, Git, eg, HPS4, CG31141, sv, CG15404, CG6163, stv, tin, Ulp1, CG8927, CG7987, CG34133, fz3, CG31038-RC, CG8353, csw, CG4174, sp3, Dhc36C, Zfrp8,
CG13531, rho-7, Nelf-A, ATPsynB, TM9SF3, CG12942, CG32694, Ntan1, lmgA, lbk, CG18065-RA, HERC2, Pgant1, Akap200, esc, par-6, Men, Dr, Hacd2, tko, CG42748, Z600, pico, tup, Dhdds,
DnaJ-H, Mmp2, Sirup, gs, Cks30A, CG11741-RA, CG11071-RA, ced-6, CHMP2B, INPP5E, Cap-G, ssx, mthl10, miple2, lace, CG17839, Osi6, Su(P), apt, Syx16, shn-RC, CG9932, kni, CG11859-RA, Cap-H2-RB,
shtd, CG14778, Ork1, CG9782, GstS1, Slip1, drongo-RC, Zwilch, Orc1, slou, RFeSP, CG11398, CG46339, ttk, ND-AGGG, Tie, Hyccin, His2Av, CG33155, Fibp, vlc, BcDNA.GH06717, Bicra, CG6294, Mgat3,
CG44774, lin, CG11454, Mnr, CG12081, T48, L2HGDH, CG32955, Ae2, CG11658, Lipt1, Ziz, Lar, Rsod, CG10089, Ggamma30A, RYBP, Ptp10D, BEAF-32-RA, Jon65Ai, Mbs-RA, Sema1b, nod, CG8176, CG33474,
Ythdc1, msk, Bcat, tna-RB, Set8, CG18135-RA, agt, Hel25E, CG34193, puc, smid, UGP-RE, disco-r, Alh, Sesn, l(3)82Fd-RQ, Dsor1, E(spl)malpha-BFM, HisCl1, Svip, CG33111, mRF1, apolpp, Smyd4-4, fkh,
CG34310, Aldh7A1, tal-2A, fs(1)h, mthl14, tbrd-3, CG33484-RA, Actbeta, CG42389-RF, DnaJ-H-RB, alpha-catenin-related-RA, CG3698, uzip, CG14074, Socs16D, ND-B17, CG7824, pcm, PGRP-LA, CG33275-RC, CG32772, goe, mav, CG34221, ome,
CG5541, wbl, Sry-delta, CG15715, CG9147, zfh2, CG11790, r-l, CG2931, CG6685, tld, CG13775-RA, SC35-RB, HGTX, Sxl, neo, CG13064, Fem-1, CG4115, RhoGEF64C, CG17129, qkr54B, otk, Pef, fj,
CG18081, ptc, CG12698, CG31998, CG14301, CG34345, CG32104-RB, Jra, CG4101, CG2147, l(2)gl, CG42676, Vha55, trbl, COX6B, RpL9, CG14830, Spps, CG6592, jing, lap, lawc, ClC-c, ImpE1, mRpL4,
crol, Hsp70Ba, Klp10A, Dyb, CG13064-RA, Pfdn5, Best2, jp, CG5149, shot, RpLP0, a6, Sox102F, Sema1a, CG9331, armi, fuz, bi, Creld, form3, ths, CG13775, wg, wun2, CHES-1-like-RA,
CG17838-RF, CG8372, dome, CG10809, CG8089, Hus1-like, brk, CG5953, alph, RpS14b, thr, Rel, CG43658, RpL17, Jhe2, ND-ASHI, rgr, BicD, Cyp18a1, CG12708, Irk3, CG34132, obst-A, CG10479, CG46314,
CG5004, CG12107, CG12054, ORF1, tacc, CG6333, CG14502, Spn28Db, chn, mim, mus301, CG32763-RA, CG15404-RA, CG32017, CG31871, nrv1, CG3085, Syp, CG1671, Mppe, zormin, Ogdh, Atg2, twit, AnxB9,
mbc-RA, Jasper, CG14635-RA, Dyrk2, CG30377-RA, zpg, CG11779, Gyc76C, bbg, CG4440, MtnA, CHES-1-like-RB, Poxn, pk, CG3036, sol, CG11777-RA, nab, dod, PQBP1, CG11872-RA, CG4332, CG6761, MED7, CG33555-RA,
form3-RA, Jheh2, Mpc1, vari-RB, CG7920, CG14995-RD, ct, CG10057, CG4896, PAN2, CG17625, Spn27A, wcy, Prx2, Diap1, Syt1, melt, Caf1-105-RA, CG44286, smg, rau, CG11180, Cad87A, Ugalt, CG5510,
CG32043-RC, mTTF, ACSL1, nolo, CG34001-RA, grnd, Agpat2, Sf3a1, Mob4, puf, CG3097, vari, Sfmbt, CG30466-RA, CG9626, Sox14, unk, zf30C, CG13921-RC, CG9003, CG14036-RA, Oda, ND-SGDH, Sfxn2, l(2)k09913,
CG5214, CT19744, trc, slow, Secp43, danr, beta-PheRS, l(1)G0289, tfc, Uba1, sut1, Tpr2, CG14929-RA, Orc5, upd2, pnt, CG45218, CG15922, Fim, RNASEK, Fim-RD, Glut4EF, Mmp1, CG42694, RpS7,
Not1, CG16718-RB, dan, Fib, RpL15, CG31619-RB, gukh, CG13314, hbs, MED4, timeout, mthl5, CDK2AP1, CG5674, GstZ1, tex, CG2224, Iswi, RpL3, CG32521-RA, Tdg, CG4611, ctp, speck, CSN6,
Myo61F, CG7166, Pi3K92E, rn, CG3349, CG32306-RD, Ankle2, pgant10, slp2, FIG4, CG3437, Sema2a, msl-3, CG11815, CG11034, Frl, ena, CG6602, Doc2, pes, CG11768-RA, mthl2, COX7AL2, Moe, CG34347,
dlp, kek1, pwn-RA, g, Abl, CG14207-RA, milt, CG13707, gw, Pgant9, CG4036, Drat, Ugt36D1, Ser, ci, Tmf, CG43394, CG4596, otk2, Rac2, orion, Pde11, CG31123, Mov10, CG10026,
Nt5a, Npc1a, E(spl)m7-HLH, TMS1-RA, CG31763-RA, vas, ed, CG33635-RA, Nadk1b, Spase25, Ugt316A1, jagn, CG2162, dbo, Zip48C, eIF1, CG13606, Act42A, CG6310, wnd, CG18528, CG14207, Pomp, exex, CG13220,
al, CG8500, mfas-RO, grh, CG42536, Slu7, Caf1-180, Caf1-105, Syn2-RE, spoon, CG11353, PIP4K, wapl, aru-RA, Sgt1, CG8180, yem, Rpn9, hpo, MYPT-75D, dpn, Plp, upd3, CG32812, aqz,
dcma, Ssl1, CG15747, CG32243, Mst85C, RluA-1, Vps13, CG15390, Rnf11, Mul1, CG7789, CG10211, CG10232, Zyx, CG7227, CG32107-RA, Pp1alpha-96A, CG13654, H15, CG6106, Asx, Regnase-1, CG18135-RC, Larp4B, CG13024,
cnc, CG10731, skd, CG18547, CG2246, AQP, CG4238, Oseg5, CG7841, IleRS, twin, eIF4B, EndoB, CG9095, trio-RA, Cont, yellow-f2, ara, Hsp70Bc, RIOK2, nxf4, smp-30, cdm, Ehbp1, pho,
dimm, sktl, CG7255, CG33170-RA, mbl, CG17667-RB, bel, CG5276, CG11776-RA, Osi8-RA, Dhit, Fkbp14, CG33272, CG30122, Vti1b, Hsp83, CG7692, LeuRS-m, CG11608, CG8788, l(1)G0469, Rbp9, Pngl, CG11147, Tasp1,
RpL30, EMC6, Hmgcr, THADA, CG30466, siz, CG14796-RA, CG14778-RA, cad, SkpB, EMC4, reb, Polr2F, CG32694-RD, RpL7, snu, Lrrk, pst, CycT, Sdb, psq, bun, trx, CG17754, CG4612,
lama, Rab2, lilli, Lnk, Rca1, CG8360, l(3)82Fd-RB, Patr-1, Rtnl1, Rala, scny, CG9114, Arp3, l(2)05714-RB, CG13339-RA, CkIalpha, fray, dpr17, CG11413, CG8034, IntS14, Hsp70Bb, P58IPK, Eglp4, fl(2)d,
CG45263, Nemp, Fer3, srp, VhaAC45, Hph, Hmu, RpL23A, CG11050, CG16936-RA, CG1236, stmA, Wdr37, Nrg, RpS29, CG41623-RA, GEFmeso, CG6168, aop, dpr3-RA, MFS18, CG15609-RE, CG15822, CG13896, trsn,
Arc1, bib, pdm3, CG8950, CrebB, Cdc27, Ras64B, CG31522, CenG1A, CG4970, Naa35, Ubx, CG11768, klar, CG12929-RB, Dfd, drl, CG11076, Eogt, galectin-RA, wit, CG9674, RfC38, CG11963-RB, WASp,
fz, ytr, CG42788, sima, bora, CG7966, Sara, MED10, Sans, bou, Arl4, Efa6, bocks, Hacl, CG13082, bol, Galt, CheB93b, Btk, CG8229, Kr, cpb, CG17735-RB, TTLL4B, HINT1,
tamo, stumps, CG5292, CG6420, mbc, UQCR-Q, Ube4B, CG8010, mas, pre-mod(mdg4)-P, mol, scrib, RpS27A, CG10570, modSP, CG3961, CG7408, CG3662, CG33325, pbl, CG6497, Ten-m, esn, CG14971, CG34308,
blw, CG9875, dmGlut, CG15544, CG7656, CG13630, alien, scb, ringer, CG43293, plum, CG3548, Zip99C, Orp8, CG17121, boi, nw, Sms, CG12395, CG5877, cpo, UGP, Gnf1, polybromo, CG12159,
CG10512-RA, Pdss2, tmod-RC, cib, CG8446, Axs-RB, Mfe2, sick, Hem, Ptp61F, GramD1B, CG13912, CG1607, LpR2, RpS30, pxb, CG8281, CG11777, Prosap, CG34203, CG46310, CG42747, Reck, Snp, CG42327,
Fatp2, Bap55, ems, chif, RpS15Aa, skl, RpL24, CG34001, comm, Eip75B, Pc, CG3880, Gdi, Cul1, CG13676, CG4360, ush, CG14324, CG7509, Unc-115a, CG6329, Tmem214, atilla, Irk1, rost,
MFS16, Fsn, chico, dve, Inx2, MFS10, KP78a, Unc-76, insc, Sec71, Sgt, mei-P26, CG31998-RA, NK7.1, Cad96Ca, en, hb, CG42535, Cad96Cb, CG42260-RA, JIL-1, rgr-RA, CG33932, Hml, SMC2,
nAChRbeta3, Usp1, Usp10, trbd, CG17681, CG12214-RB, shn, CG12929, CG44094, Galphao, pita, Osi8, Brca2, Ntl-RB, CG42313-RA, Srp14-RB, gudu, Ino80, blot-RB, RhoGEF3, CG43736, Sarm, CG44088, ana2, wkd,
Sar1, RpL37-1, Polr2M, mip120, Amun, Dcp-1, Rdh1, cana, gsb, CG1571, TepIV-RA, Sema5c, yps, dpr20, mRpL47, GluRIIE, CG5191, AGO1, RtcB, Etfb, Rme-8, Gp93, qsm, Zasp52, CG11180-RA,
Cpr12A, pre-mod(mdg4)-H, CG11601, CG2225, Lrt, blow-RB, CG2993, His3.3A, CG12849, lute, CG31612, GstE12, Gbeta76C, CG42675, CG14434, raw, cav, CG18659, stau, CG33691-RB, CG14244, caly, Fkbp59, CG11357, Kcmf1,
CG31041-RA, CG10565, Pym, tnc-RA, CG4565, ato, CG13085, Had1, PEK, nAChRalpha7, CG32301-RC, Mad, mRpL53, CG14762-RA, bam, CG2059, l(3)80Fj, Mef2, eRF3, CG2211, ac, FER, tey, CG5439, CG13050,
CG5823, Dhpr, Scsalpha1, CG9815, tx, ftz, CG10249-RJ, Tom7, Bacc, sona, pkaap, RpL6, Best1, bark, ND-B8, CG4318, Imp, Myc, CG12772-RA, MESR6, CG12010-RB, CG31149-RA, CG32104, Madm, CG4949,
lbe, Dp, CG2100, CG32717-RA, CG32369, Ets21C, CG42536-RA, CG14257, heph, ed-RA, TfIIA-L, Afg3l2, CG14777, nAChRalpha6, msi, CG5250, CG17544, B-H1, CG34313, CG10165, Fas3, yin, CG43737, Pof, gcm,
simj, fax, Ttd14, Nmdmc, Tmtc3, CG31221, CG17754-RA, CG1806, Toll-9, CG32436, tkv-RA, CG3847, Actn, Gapdh2, Jabba, CG2930, CG17211, Scr, CG44569, CG14223, CG17839-RC, CG11444, dpp, JTBR, Wdr62,
E(Pc), SppL, unc-4, IPIP, eIF2Bbeta, CG1637, CG8249, tal-AA, bbg-RC, Atox1, Nelf-E, CG14481, DnaJ-1, E2f2, CG42286-RA, Gmap, Rrp5, Tsp74F, CG7707, CG13800-RA, RpL7-like, Hex-A, DPCoAC, CG10254, CG7744,
Pepck, stg, CG10435, CG14995-RC, tacc-RA, CG7488, Meltrin, toe, Ccdc56, Lhr, ATP8A, apt-RB, CG32409, mfas-RG, CG14252, ckn, pcs, Cnx99A, Su(z)2, CG9338, crc, CG7737, Scgbeta, zip, arr,
Top1, lmgB, Ptpa-RA, CG34288, dmpd, Gasp, Ip259, Neb-cGP, CtsL4, CG8861, CG5068, CG14990, aux, MED14, dock, Tsp96F, l(3)82Fd-RG, CG8673, Nsf2, nonA-l, lbl, CG3740, Sgsh, CG4831, ph-d,
blot-RC, grp, Cpsf160, tsh, ND-18, CG13897-RA, CG32782-RC, Skel, CG15744-RA, brat, BcDNA.GH05095, CG6854, ATP6AP2, Ets97D, CG32473, Drp1, par-1, Lim1, CG42354, bma, Trc8, CG12268, Ptx1, betaTub60D, fwd,
E(spl)mbeta-HLH, RpS14a, GlnRS, CalpA, CG6330, Cht2, mus312, CG33515-RA, CG6398, Ih-RF, Cad86C, Tollo, Tsp42Ea, ClpP, CG31999, sta, dpr16, CG32626-RD, CG13784, CG8490, CG7382, Cortactin, CG9175, RapGAP1, Rh5,
Kank, Fum1, CG2991, sens, ec, Vamp7, lig, Srp68, Edc3, CG4291, TTLL5, Ndf, Atg8a, Tbc1d15-17, Syn2, BEAF-32, CG14400, eIF2alpha, VhaPPA1-1, Sox21b, CDase, ssp3, CG11873-RA, CG14085, Fkbp39,
CG8925, CG14414, CG3552, Mocs1, knrl, CG13631, RpL5, CG5151, eEF1alpha1, Dpm3, Galphai, Tpc1, mms4, Nup35, Socs36E, dnc, CG9691, Rho1, cyp33, Khc-73, side-III, CG15432, CG42516, CG3918, Wnt5,
CG11178, Cdk2, CG11138-RC, CG4374, Top2, Rcd-1, Aps, slp1, CG13921, CG3168, Syx17, sas, sca, Ir85a, dpr2, her, Uck, FucT6, Nuf2, Fer2LCH, Rab7, Tsp66E, alt, wor, Toll-7,
svp, Spn-RA, CG4452, toy, RpL32, CG18418-RA, fal, CG34135, Anp32a, jar, kug, msi-RB, CkIIbeta, Vps28, CG14990-RA, O-fut2, myo, klu, Sec63, htl, PNPase, CG12880, Pax, Mks1, aru,
CG18418, Amph, Gclm, Mlc-c, Pif1B, nrm, CG18659-RA, ro, Kif3C, Axs, Dhc64C, fs(1)N, CG17734, Gli, ImpL2, mamo-RC, Eh, ftz-f1, spen, Fer1HCH-RB, hfw, alphaTub84B, RpL22, SCaMC, CG9628,
vvl, bru2, CG16711, Cdk4, CG2003, CG33542-RA, CG7420, CG10600, Pbp95, vir-1, Cul5, Ube3a, LpR1, Eaf, boca, Nup93-2, dgt1, Ocrl, CheA56a, CG5861, sky, Pli, E2f1, Trpgamma, CG16903,
Oatp30B-RC, SmE, CG5080, Ubqn, Fhos, B4, Syt12, Fim-RC, CG4627, mrt, CG3037, CG1850, CG13284-RB, ey, CG10657, Drgx, Pcd, CG32039-RA, prd1, wun, CG13501, Klp98A, Tpst, Pura, alpha-Est10,
Oseg2, vn, blot, p120ctn-RA, pre-mod(mdg4)-J, CG2159, su(w[a]), Sirt7, Trf2, Nup50, CG34021-RA, scramb1, bap, RecQ5-RB, CG13698, eIF2Bepsilon, CG30114, CG8173, Prosbeta5, slgA, emb, Not1-RE, CG18766, Pif1, ric8a,
Ir-RC, CAH3, trh, Rubicon, Polr1E, Sfp24F, Vav, Pep, tal-3A, bero, E(spl)m3-HLH, nrv2, CG5989, SP1173, LanA, CG17734-RB, CG6006, Kdm3, Rtf1, Pbp49, UbcE2H, CG42389-RG, sc, Eip63E, robo2,
Rabex-5, CG8613, l(3)82Fd-RJ, Cda4, Nup37, Chro, Polr1H, SMC1, BBS1-RA, CG12617, CG34299, jvl, Tet, RpL24-like, Crtc, Nup98-96, CG8192, CG3626, CG1677, CG31974, Src42A, odd, brp, mtTFB1, pre-mod(mdg4)-G,
polybromo-RA, CG11145-RA, opa, key, CG3164, Pif1A, RpS28b, mam, CG33453, CG16787, CG43192, CG7120, eyg, Ald1, laf, kn, CG42307, CG10431-RA, tnc, CG31676, l(3)82Fd-RN, eIF5B, stc, mlt, p38b,
Diap2, Pdk1, mfrn, Oatp74D, Mmp1-RD, abd-A, dpr3, Chsy, Gfat1, for, Alg11, CG14984, Rab30, CG14762, daw, mtSSB, Hel89B, cindr, I-2, slmo, CG11870-RC, nub, peng, betaTub56D, Pgk,
spri, RpS2, CG17370-RC, QIL1, E(spl)m2-BFM, CG9171, hay, Etf-QO, Atg3, gish, CG9304, CG10874-RB, sdk, ss, beat-Ia-RA, CG42271, ReepA, NTPase, pds5, Jwa, Ero1L, NHP2, Poxm, CG31279-RB, tzn,
CG43386, trio-RE, bcd, CG31493, Caf1-180-RB, nemy, koko-RF, CG33635, Oscillin, Dbp80, CG12121, Cyp6a16, r, Sec24CD, Orc4, Hmbs, CG11608-RA, CG17328, trn-RA, CG42268, BTBD9, CG13088, mRpL52, CG34054-RA, Btnd,
CG13050-RA, CG3902, Bet1, cos, dsx, CG10373-RA, brwl, trn, CG30020, RpS10a, CG42535-RA, l(3)82Fd-RM, tgo, Pde8, sd, CG14830-RA, CG12236, LanB2, sni, inv, pic, ASPP, ATPsynbeta, CG6126, CG33474-RA,
chic, Sgs3, sNPF-R, RpS15, CG5180, CG34021, Ir85a-RA, Hr3, Octbeta2R, Tret1-1, Ptip, CG32512, Ctr9, cic, CG42321-RH, lectin-22C, Xpc, pan, HtrA2, Exn, CG5390, Gp150, CG30387-RG, kay, CG13603,
fd96Ca, Tina-1, Alh-RI, Pkc98E, Tailor, kmr, Cam, CG32301, Lac, CG42613, in, rhea, betaCOP, Nacalpha, L, caps, chas, fas-RA, CG16804, Eip78C, Thd1-RA, tal-1A, CG1532, CG46304, mura-RC,
CG42272, ex, RasGAP1, CG15120-RA, RpL31, foi, Capr, Ptr, CG7900, Nufip-RA, Rab26, HDAC6, eIF4E1, CG32705, CG34346-RD, Fbxl7, ph-p, fab1, Rtnl1-RD, TrxT, CG31287-RA, CG32221, raskol, CG6785, STUB1,
beat-Ia, CG33171-RE, Su(dx), Nup154, Cad74A, CG32473-RA, grsm, bs, CG12991, frm, mfas, CG31798, CG33144, Or9a, nAcRbeta-21C-RB, RpS3A, CG4607, kirre, kuz, CG5793, upd1, roq, Glo1, CG13806, beat-IIIc,
Gprk2, rhea-RA, dally, Mpp6, CG6424, CG31809, CG43072-RA, Kyat, CG11983, RpL14, Trp1-RB, Hrs, Fer1HCH, Deaf1, BcDNA.GH08789, Tep3, CG9380, CG30377, edl, Esyt2, PAN3, CG31688, Upf2, Gint3, ScsbetaA,
SmD3, Dronc, mdu, Roe1, sr, rib, CG8810, Shc, CG4927, CG31279, Asator, CG14860, CG11049-RE, Rop, toc-RF, Rcc1, Mio-RE, HmgZ, pdgy, Mur2B, Ctps, Galk, Rexo5, cher, CG9312,
CG11352-RD, mRpL11, otp, snRNP-U1-C, CG31516, SC35, CG31232, CG30122-RB, CG43844, Gnptab, cyst, Gp150-RC, drongo-RE, Zfrp8-RA, CG14755-RA, bru-2-RE, CG45071, mirr, CG31637, CG14478, Tm1, pre-mod(mdg4)-Z, CG9300, Tim23, Pka-C3,
Dok, Nadk1a, Actn3, cag, AlstR-RB, Jheh1, mEFTs, Tep4, cass, RpS4, CG33228-RA, tei, CG42663-RB, mor, grn, CG13751, HDAC6-RB, CG13284, CG31041, Mpcp2, btsz, Traf4, fru, CG14275, NUCB1,
Elp2, GstT4, Eaf6, Syx13, Rsph1, CG31122, CG15250-RA, fz2, Ih, trio, CG31815, CG5196, Jupiter, Sap-r, jog-RB, ATPsynC, CG8185, CG9216, Tsp39D, Sting, mub, CG34376, Usp47, CG10431, l(3)80Fg,
CG17838-RE, PlexA, DAAM, stwl, scyl, CG11741, Sfxn1-3, rho, CG33558-RA, D19B, Pop1, skpB-RA, ap, CG3407, Tob, CG8312, UQCR-11, ctrip, sba, sano, egr, CG5913, CG3358, SoxN, CG14220,
CG3862, Awh, tw, CG9356, ZnT41F, Eip74EF, LTV1, BcDNA.GH07466, Sdr, CG6891, mura, CG6299, Pgi, Vsx2, osp, BORCS7, Lam, tant, sgg, Rap1, CG43389, CG13339, CG17681-RA, CG18011, CG31729,
RecQ5, CG11779-RB, arm, tud, PQBP-1-RA, CG6023, l(3)73Ah, retn, CG14656-RA, CG14965, fas, Ent1, Sap47, Tsp42Ed, chinmo, e(y)3, CG13766, CG3919, CG42306, Tl, RhoGAPp190, Spn, EcR, CG7600, gfA-RA,
numb, magu, Synj, CG12851, ast, Rbfox1, Dys, Nt5c, eEF1gamma, RpL15-RB, pix, stan, ecd, cac, CG13949, Ercc1, CG2006, Ak3, CG18135-RD, ago, spi, RpL11, Men-b, CG3823, Vha16-5,
prod, bigmax, CG33256-RA, CG13088-RA, Rme-8-RA, Arf4, pigeon, cysu, CheB93b-RA, moody, ths-RA, CG34290, NetA, Claspin, CG4293, CG10874, ash2, CG44838, GLS, Snx3, alph-RE, CG42502, nudC, CG46244, CG42388-RF,
Sirt2, hth, Fkbp12, CG11779-RA, CG33170, CG3808, Pp2B-14D, CG11617, RpS11, CG1620, CG31522-RD, dap, Rheb, CG15717, byn, tapas, eIF4G2, mIF2, CG12676-RA, Eph-RC, CG10999-RB, Vang, CG42260, sdt-RB, comm2,
CHES-1-like, mib1, tkv-RC, toc, pre-mod(mdg4)-I, Eph, Abcd3, chrb, CG11309, CG10283-RB, dpr17-RA, pre-mod(mdg4)-K, drongo, alpha-Est8, dmrt93B, Os-C, Ing3, CG12093, CG9008, CG3609, jumu, tkv, CG5757, CG14795, crp,
Set, rols, CG30089, DIP-epsilon, dmt, vri, Obp83cd, hbs-RB, CG9812, CG1910, pr, Ggamma1, pros, CG32473-RB, side-II, Fbxo42, CG1809, tmod, CG2765, colt, CG11905-RJ, eIF6, yrt, CG31075, Lnpk,
amx, CG5493, pre-mod(mdg4)-T, mtd, PRL-1, mRpS23, CG17490, fus, obst-B, eIF5B-RB, CG15528, BBIP1, Rpn10, CG13893, Magi, CG13551, Qsox2, Sbds, ND-39, Prosalpha7, Sucb-RA, caup, CG43980, CG6325, lgs,
CG3726, Tes, CG14036, CG31928, Alhambra, frtz, sens-2, vig2, cora, fok, MP1, RpL23, nej, mfas-RJ, slim, E5, PhKgamma-RA, mldr, unpg, CG12617-RA, rpr, lobo, ifc, GstD1, Cyp4e2,
Debcl, CG31869, Cyfip, mamo, CG16717, Trxr1, CG13398, CG33232-RA, slv, dgo, Pits, mfr, CG6118, BcDNA.GH03108, Spn42Da, CG46311, Pi3K68D, CG11360, CG12075, Tcs5, CG7130, neb, Pdp1, Ih-RH, kraken,
CG8001, CG34054, nero, CG11882, CG6766, mew, Antp, RabGGTa, CG8765, S, CG46385, Spc25, Timp, CG32194, pyd-RJ, Orai, CG7632, CG1142, CG13300, CG31287, H, TBC1D23, Pglym78, mRpL1, mrj,
CG31121, Irc, CG7326, CG33977-RA, KP78b, Rpn1, wgn, IP3K1, Mctp, RpS12, Dph2, Nup54, ds, VhaSFD, CG12299, Ntl, P5cr-2, CG1146, Dis3-RA, Nup205, l(2)05714, Prp16, lola, MrgBP, Fit1,
CG11136-RA, CG42340, Klp67A, nkd, CG31028-RC, hts, eIF3f1, Dscam1, Pfas, mid, JhI-21, p190, bab2, D2hgdh, Crk, subdued, Pax-RF, Vm32E, cmb, Anp, Cap-H2, Zip102B, CG30323, Dyb-RC, Kdm2,
nac, CLIP-190, Arc2, Nufip, UQCR-C2, Taf1, CG11791, slmb, CD98hc, Tsp42Ee, Appl, CG13116, mrva, Osbp, mRpS26, pwn, CG32832, capt, DUBAI, SMSr, CG3009, CheB42c, cl, Mbs, KrT95D,
CG11030, l(2)not2, CG15561, Ten-a, AIMP1, eIF3a, kirre-RA, Hers, Ptpa, Rsbp15, CG32133-RA, CG15784, galectin, SREBP, CG13894, cv-2, Remo, koko, CG17834, Sin3A, Cals, atms, CG9135, alphaSnap, CG32052,
CG34135-RB, CG12159-RA, CG12929-RA, Rpt4, CG13917, Zdhhc8, dlg1, Prosalpha6, CG4496, Hmu-RA, dar1, dco, tau, pre-mod(mdg4)-L, Arms, Tbc1d8-9, CG1074, cno, Teh1, CG41128, REPTOR, CG4806, drm, CG10602, Adar,
alpha-Catr, CG10283, Cmpk, Atpalpha, C15, Alg9, Thor, ihog, mago, PH4alphaMP, jim, emc, CG12290, CG14646, Duox, Ltn1, sty, Mat1, dhd, Paip2, CG32345, Obp99b, CG4860, CG11145, sda,
PDCD-5, Npc2b, Mvd, Lmpt, ph-d-RB, knk, Ppat-Dpck, PhKgamma, CG10512, dp-RC, porin, CG3045, pre-mod(mdg4)-B, CG18549, RpL28, Marc, EloB, osy, BBS1, Usp15-31, CheB42c-RA, CG14995, cmet, CG31715, nyo,
Hnf4, tacc-RE, ball, mri, Vsx1, larp, eya, B-H2, Dll, vib, dre4, CG6656, trol, Doc3, Echs1, Dis3, Lamtor1, CG33298, Task6, bug, Spag1, CG6094, brp-RF, elB, PolD1,
Pgant4, Pak3, Alp12, Ppa, so, mthl9, Arpc1, CG7943, Nost, tio, Sym, lbk-RA, CG6700, AOX4, CG33981, PlexB, Syx5, Cftr, Nuak, Eip93F, Hsp68, Usp7, CG32107, CG14304, br,
lab, WDR79, HIPP1, tmod-RA, CG42663, Nipped-A, RpS27, Mondo, hng3, sgll, CG9902, ZnT77C, Hydr1, Fancm, RpL26, fry, Sras, CG3040, prage, IP3K1-RA, Socs16D-RA, PKD, dnr1, gammaTub37C, mey,
E(bx), CG4826, CG10005, tlk-RC, Sulf1, Boot, CG15120, vig, CG11825, Dhx15, CG45087, AcCoAS, CG32473-RC, boi-RD, Mob2, Srrm1, hh, CG14435, sob, CG3364, ocm, Ripalpha, CG2017, blow, Tlk,
CG6791, GrlHz, CG14304-RB, CG14020, Mmp1-RC, CG17323-RA, gus, Idh3b, Nedd4, Atxn7, Toll-9-RA, Agpat1, Fdh, CG10405, CG14324-RA, CG13204, l(3)mbn, Spp, CG45544, CG6231, shep, hoip, Sps2, CG2321, ScsbetaG,
TfIIS, Oatp30B, hppy, Rpt4-RA, CHKov1, GlcAT-S, pll, Rpp20, dp22, CG6465, Mnt, eyg-RA, Pkn, kek4, CG13739, Raf, CG3500, Mp, Lsm11, CG30015, SCCRO3, snRNP-U1-70K, Ugt302C1, Srp19, CG31038,
Fis1, CG32694-RB, Efr, Su(var)3-9, SNF4Agamma, N, Hsp67Ba, jbug, CG11811, Atg5, pnr, Srp14, prg, CG6479, Idgf4, dpr18, NAT1, eIF2gamma, CG10731-RA, mad2, unc-5, gbb, CG13484, CG10581, CG33695,
CG13326, scf, CG13982, Shmt, dati, Yeti, TfAP-2, LysB, Pka-C1, Rif1, sowah, Alg3, blow-RA, Den1, Fbw5, CG7985, solo, AMPdeam, Argk2, sdt, CG15279, ND-B14.5A, CG8298, Con, Trp1,
RnpS1, tna, CycE, mRpL13, CG9469, CG10433, PGRP-LE, Spn55B, NaPi-III, Dlg5, pst-RE, CG3842, Hayan, lva, Setx, NKAIN, ATPsynF, CG14635, Obp83g, tara, CG3368, Xrp1, Ubc6, Ufd1, inc,
kek1-RA, dpy, Ephrin, AstA-R1, MFS3, CG2790, CG17211-RA, usp, Cln7, Obp44a, BCL7-like, sns-RA, p120ctn, Pur-alpha, sns, CG42680, Kdm4B, CG33228, CG5087, CG11844-RB, Svil, Asap, CG33199, EDTP, CG1299,
CG4199, CG42709, D, CG11498, ND-49, dikar, Sbf, CG6282, CG6055, CG14235-RA, CG8066, prtp, Lk6, mtgo, CG32700, oc, Akt, whd, CG15414, vg, CG9752, Tango14, CG2924, mfas-RK, Hsp67Bc,
tok, CG34164, CG2875, CG11964, kek5, EndoGI, CG18135, CG11905, bowl, tun, bdwf, Blimp-1, MFS17, Serinc, CG12010, plexA-RB, TER94, pyd, salm, l(1)G0320

Transcription factor: en (engrailed)
